Organism: Homo sapiens
Source: RegNetwork

Targets (15):
AKAP8, CALM1, CREBBP, DDX17, ESR1, FBL, H19, IGF2, NCOA1, NCOA2, NCOA3, NDRG1, PRKCA, SMAD3, TP53

Regulator: DDX5 (DEAD-box helicase 5)
